Kinase: CDK6 (cyclin dependent kinase 6)
Species: Homo sapiens
Database: KEA3, GTEx.coexp library
Content: genes co-expressed with the kinase across GTEx samples

Co-expressed genes (300):
HJURP, FBXO5, ALG11, ATP7A, AQR, TCF19, ERCC6L, ASCC3, HNRNPF, RPLP0, CSTF3-DT, GPHRB, KIF4A, MCM4, SMC4, STAT1, CDK1, AP3M1, SLC16A1-AS1, GDI2, MASTL, SERBP1, FAM24B, SHCBP1, BORA,
PRIM1, UBL7-DT, OAS3, NEIL3, CLEC17A, G3BP1, HMMR, C5orf34, TEC, CKS1B, CLECL1, GTSE1, CHEK1, KIFC1, KIF11, TNFRSF13B, ANP32B, HELLS, MCM2, ECT2, CENPF, CDC23, CENPE, KIF23, RAD50,
MTDH, FANCB, CDT1, UBE2C, IGF2BP3, BTLA, PGBD4, RUMY1, ORC1, RMI2, RARS1, OAS2, NDC80, TMA16, CD70, TLR7, MGAT2, RPS19, PRKDC, DGUOK-AS1, ANAPC1, PIK3CD-AS2, SLC39A9, KIF20B, RRM2,
ZNF215, UMPS, GINS4, MCM3, SHMT2, EIF2S3, DSCC1, SNRPE, RPL22L1, SKA3, SPC24, EIF3D, ANKRD33B, IFIH1, MMS22L, MND1, NFKB1, SPC25, ALG10B, DHX15, NRAS, RFC5, ITGA4, TMPO, SMC2,
POLH, SET, ZNF878, PRR11, FIRRE, LY75, SNHG3, TK1, ETAA1, SGO1, IRF4, POLQ, TYMS, ZNF888, TPX2, CD80, DARS2, ZNF850, GINS2, CCNA2, MIR34AHG, ASPM, NPM1, POMK, CENPA,
LNCTAM34A, CIP2A, MRE11, ACTR3, LDAH, ZNF726, TNFRSF17, SNHG31, B3GNT2, TOPBP1, ZNF813, MELK, SLAMF7, SKA1, ZWINT, CDCA7, MCOLN2, EME1, KLHL9, ZNF625, XRCC5, ZNF292, NEMP1, ZC3HAV1L, TMSB4X,
DDB2, ZCCHC7, BFSP2, BRCA2, IL7, RPSA, DTL, STIL, IKZF2, MCM6, CENPI, ZNF492, ALG10, NUP205, LINC00449, PRPF40A, CCT8, RPS2, LINC01572, SLX4IP, DDX18, TMEM68, PURPL, WDR76, MKI67,
TCEA1, ATAD5, CDCA4, EIF3M, LRBA, WDHD1, HMSD, KIF18B, POU2AF1, HESX1, PDS5A, NCAPG2, FAM111A-DT, AURKB, HEATR1, RRM1, PMAIP1, DLGAP5, DCTN5, LINC01775, FAM111B, SKP2, PAX5, COX10-DT, XRCC2,
CCNB1, FDXACB1, NOPCHAP1, MRPL42, FBXO22, RFC3, ARHGAP11A, SLC35B2, SNORD17, RAD54B, PI4K2B, DEPDC4, APOBEC3C, POLE2, PIMREG, RAB9A, MIR3142HG, ZNF26, MIS18BP1, TTF2, TMEM87B, PIF1, CENPK, NCAPD2, METTL8,
CENPM, MAD2L1, POFUT3, RUMY2, TIFA, CDC6, PPAT, RAD18, PCLAF, SMARCC1, ENO1, EED, DTYMK, CKAP2L, MACC1, PRRC2C, GCSAM, CDCA7L, BUB3, IL23R, BRIP1, ZNF852, RAD51AP1, RFC1, PCNA,
NUSAP1, CDCA8, KIF14, WDFY1, PAICS, RUMY4, POP1, ZNF845, SRP72, E2F7, SIKE1, MTFR2, TMX1, NUP37, TUBB, UBE2Z, NCAPG, ZNF724, ZNF695, EBI3, SLC35F2, NDC1, DEPDC1B, XXYLT1-AS2, ZFP64,
LPXN, IKZF3, CLSPN, ESCO2, GPR15, P2RY10, SLAMF1, COPB1, EDEM1, ITPR2, C4orf46, SUZ12, QTRT2, PRRC1, SYNCRIP, TP53, EML2-AS1, MIR155HG, SLC10A7, EXO1, MOB1A, RPS17, CEP55, MAGOHB, MCM10
